Disease: peroxisome biogenesis disorder 3B
Species: Rattus norvegicus
Database: Alliance of Genome Resources disease annotations
Description: A peroxisome biogenesis disorder that has material basis in homozygous or compound heterozygous mutation in the PEX12 gene on chromosome 17.
Identifier: DOID:0081241
Synonyms: PDB3B; Peroxisomal Biogenesis Disorder 3B; PEROXISOME BIOGENESIS DISORDER TYPE 3B
Parent terms: is a autosomal recessive disease; is a peroxisomal biogenesis disorder
Evidence codes: IEA electronic annotation

Associated genes (1):
- Pex12 (peroxisomal biogenesis factor 12): implicated via orthology, IEA based on PEX12 (Hsa)
